# glyoxylate reductase (NADPH) activity

Organism: Aspergillus nidulans FGSC A4
Source: Gene Ontology annotations
Aspect: molecular function
Evidence codes: IBA biological aspect of ancestor

Catalysis of the reaction: glycolate + NADP+ = glyoxylate + NADPH + H+.

Genes annotated directly: enables, IBA (7):
- ANIA_01563 (D-isomer specific 2-hydroxyacid dehydrogenase family protein)
- ANIA_07934 (uncharacterized protein)
- ANIA_07663 (D-mandelate dehydrogenase-like dehydrogenase)
- ANIA_10668 (uncharacterized protein)
- ANIA_05534 (D-mandelate dehydrogenase-like dehydrogenase)
- ANIA_05030 (D-mandelate dehydrogenase-like dehydrogenase)
- ANIA_00775 (D-mandelate dehydrogenase-like dehydrogenase)

Identifier: GO:0030267
Parent terms: is a glyoxylate reductase activity
